E4031
Homo sapiens, Probes & Drugs

Targets (10):
- KCNH1 (potassium voltage-gated channel subfamily H member 1): blocker; biochemical pActivity 6.4
- CYP2C19 (cytochrome P450 family 2 subfamily C member 19): biochemical pActivity 5.1
- FFP: biochemical pActivity 4.45
- CYP3A4 (cytochrome P450 family 3 subfamily A member 4): biochemical pActivity 5.2
- KCNH7 (potassium voltage-gated channel subfamily H member 7): blocker; biochemical pActivity 6.7
- KDM4E (lysine demethylase 4E): biochemical pActivity 4.45
- KCNH6 (potassium voltage-gated channel subfamily H member 6): blocker; biochemical pActivity 6.9
- POLB (DNA polymerase beta): biochemical pActivity 4.1
- CYP2D6 (cytochrome P450 family 2 subfamily D member 6 (gene/pseudogene)): biochemical pActivity 5.7
- KCNH2 (potassium voltage-gated channel subfamily H member 2): blocker; biochemical pActivity 8.1; cellular pActivity 7.6
